brain morphogenesis
Homo sapiens, Gene Ontology annotations

The process in which the anatomical structures of the brain are generated and organized. The brain is one of the two components of the central nervous system and is the center of thought and emotion. It is responsible for the coordination and control of bodily activities and the interpretation of information from the senses (sight, hearing, smell, etc.).

Identifier: GO:0048854
Parent terms: is a animal organ morphogenesis; part of brain development
Child terms with annotated genes: forebrain morphogenesis (5); midbrain morphogenesis (2)
Aspect: biological process
Evidence codes: IDA direct assay; IEA electronic annotation; IMP mutant phenotype; ISS sequence or structural similarity

Genes annotated directly (5):
- CTNNA2 (catenin alpha 2): involved in, ISS; IEA
- PAFAH1B1 (platelet activating factor acetylhydrolase 1b regulatory subunit 1): involved in, IMP PMID:9063735
- SLC6A4 (solute carrier family 6 member 4): involved in, IEA
- SPEF2 (sperm flagellar and cilia associated 2): acts upstream of or within, ISS
- VPS51 (VPS51 subunit of GARP complex): involved in, IDA PMID:30624672; IDA PMID:31207318

Genes annotated directly: involved in, ISS (5):
BBS2, BBS4, MKKS, PAX2, SHANK3

Further genes annotated to more specific terms (7):
PTEN, TUBA1A, SMO, FZD6, FZD3, SLIT1, NF1
